Disease: renal artery disease
Species: Homo sapiens
Database: Rat Genome Database disease ontology annotations
Description: Pathological processes in any of the renal blood vessels
Identifier: DOID:2388
Synonyms: renal vascular disease; renal vascular diseases; renal vascular disorder; vascular disorder of kidney
Parent terms: is a artery disease; is a peripheral vascular disease; is a kidney disease
Child terms with annotated genes: renal artery obstruction (3)
Evidence codes: IAGP association of genotype and phenotype; ISO sequence orthology

Genes annotated directly (2):
- MTHFR (methylenetetrahydrofolate reductase): IAGP PMID:16760910
- EDN1 (endothelin 1): ISO PMID:10217661

Further genes annotated to more specific terms (3):
- APOC3 (apolipoprotein C3)
- CD40 (CD40 molecule)
- SOD1 (superoxide dismutase 1)
